Gene list: Enterobiasis
Species: Homo sapiens
Database: Enrichr library Rare Diseases AutoRIF ARCHS4 Predictions
Set type: genes associated with a disease
Resource: https://amp.pharm.mssm.edu/geneshot/

Genes (200):
ABCC1, ABCD1, ADRM1, AHCY, AKT1, AKT1S1, ALDH4A1, ANAPC2, ANXA11, AP1B1, AP3D1, AP5Z1, APH1A, ARFGAP1, ASL, ATAD3A, ATP13A1, ATXN2L, ATXN7L3, BAG6, BCAP31, BCL3, BET1L, BSG, CAPN1,
CAPNS1, CAPZB, CARM1, CCAR2, CCDC71, CDC37, CEBPB, CENPB, CERS2, CHERP, CHMP4B, CHPF2, CLASRP, CLCN7, CLPTM1, CLUH, CMTR1, CNOT3, COASY, COPG1, CORO1B, CSNK1G2, CTDSP1, DCAF15, DDX54,
DHX37, DHX38, DNM2, DPP7, EHD1, EIF3B, EIF4G1, EIF4H, EIF5A, ELF4, ELL, EML3, ERF, FBRS, FLII, FURIN, GAA, GAK, GANAB, GATAD2A, GCN1, GLUD1, GNAI2, GNB2, GRAMD1A,
GRINA, GRN, HM13, INTS1, IRAK1, ISOC2, ISY1-RAB43, KDM5C, KHSRP, KIAA2013, KLF16, LAMP1, LASP1, LMAN2, LMF2, LONP1, LRP10, LRRC59, MAF1, MAN1B1, MAN2B1, MAPKAPK2, MED15, MGAT1, MINK1,
MOGS, MYBBP1A, MYO9B, NACC1, NAGLU, NCLN, NDOR1, NECTIN2, NELFB, NFKB2, NINJ1, NOP9, NUCB1, OAZ1, OGFR, P4HB, PACSIN2, PCNX3, PCYT2, PES1, PGAP6, PHRF1, PIM3, PLEKHM2, PNPLA6,
POLRMT, POR, PPIF, PPP4C, PPP6R1, PPP6R2, PRKCSH, PRPF19, PSMD3, PTBP1, PTPA, PTPN1, RAB1B, RAB35, RAB5C, RAVER1, RELB, RER1, REXO1, RNH1, RPN1, RPS6KA4, RUSF1, SART1, SBF1,
SBNO2, SCAF1, SDF4, SEC61A1, SENP3, SEPTIN9, SH3BP1, SKIC2, SLC38A10, SLC39A7, SLC4A2, SMG5, STRN4, SUPT6H, SURF4, SZRD1, TAOK2, TFE3, TGFB1, TICAM1, TKT, TMBIM1, TMED9, TMEM214, TMEM250,
TMEM259, TMEM63B, TNIP1, TOM1, TPD52L2, TRAF7, TRIM25, TRIM28, TRIP10, U2AF2, UNC93B1, UPF1, USF2, USP19, VARS1, VASP, WDR1, WDR81, XAB2, ZC3H12A, ZDHHC5, ZNF598, ZNF787, ZNF865, ZYX
